Disease: transient neonatal diabetes mellitus 3
Species: Xenopus laevis
Database: Alliance of Genome Resources disease annotations
Description: A transient neonatal diabetes mellitus that has material basis in heterozygous mutation in the KCNJ11 gene on chromosome 11p15.
Identifier: DOID:0061172
Synonyms: TNDM3
Parent terms: is a autosomal dominant disease; is a transient neonatal diabetes mellitus
Evidence codes: IEA electronic annotation

Associated genes (2):
- kcnj11.L (potassium inwardly rectifying channel subfamily J member 11 L homeolog): implicated via orthology, IEA based on KCNJ11 (Hsa)
- kcnj11.S (potassium inwardly rectifying channel subfamily J member 11 S homeolog): implicated via orthology, IEA based on KCNJ11 (Hsa)
